# Hyperkalemic periodic paralysis

Organism: Homo sapiens
Source: Enrichr library Jensen DISEASES
Set type: genes associated with a disease
Resource: http://diseases.jensenlab.org/

Genes (9):
CACNA1S, CLCN1, DMPK, KCNE3, KCNJ2, PTPRB, PTPRZ1, SCN4A, XK
